Set: GOBP_RESPONSE_TO_OXYGEN_GLUCOSE_DEPRIVATION
Species: Mus musculus
Database: MSigDB 2026.2.Mm, GO biological process
Description: response to oxygen-glucose deprivation
Exact source: GO:0090649

Members (11):
- Sox2 (SRY (sex determining region Y)-box 2)
- Dram1 (DNA-damage regulated autophagy modulator 1)
- Mapk8 (mitogen-activated protein kinase 8)
- Zeb2 (zinc finger E-box binding homeobox 2)
- Becn1 (beclin 1, autophagy related)
- Bnip3 (BCL2/adenovirus E1B interacting protein 3)
- Bnip1 (BCL2/adenovirus E1B interacting protein 1)
- Inhba (inhibin beta-A)
- Acvr2a (activin receptor IIA)
- Parp2 (poly (ADP-ribose) polymerase family, member 2)
- Nppc (natriuretic peptide type C)
